# CEPHALOTHIN SODIUM

Organism: Homo sapiens
Source: DGIdb

Targets (5):
- EHMT2 (euchromatic histone lysine methyltransferase 2): DTC
- TDP1 (tyrosyl-DNA phosphodiesterase 1): DTC
- PTPN7 (protein tyrosine phosphatase non-receptor type 7): DTC
- POLB (DNA polymerase beta): DTC
- BAZ2B (bromodomain adjacent to zinc finger domain 2B): DTC
